GATAD2B (GATA zinc finger domain containing 2B)
Homo sapiens, ChEA3, Enrichr query co-occurrence library

Content: the 300 genes that most often appear with the factor in gene lists submitted for enrichment analysis

Co-occurring genes (299):
NCOA3, ARID1A, SRCAP, PRRC2C, SRRM2, EP300, CREBBP, SPEN, RPRD2, TRAF3, TNRC6B, KMT2A, LCOR, HHAT, HNRNPU, NIPBL, HUWE1, WNK1, MEF2D, CBL, NFAT5, PDPK1, NUFIP2, CHD4, AGO2,
ZBTB20, POLR2A, SPTBN1, POGZ, PXDN, GNPDA1, BPTF, KMT2C, RERE, ZFHX3, IRF2BP2, ARID5B, AHNAK, CHD6, NUCKS1, ATRX, NFIC, BHLHE40, IGF1R, HELZ, BAZ2A, NFIA, HSPA8, ASH1L, LPP,
ADNP, NCOR2, VIM, FOXO3, HIPK2, UBAP2L, CHD7, SRRM1, YWHAZ, AAK1, DPYSL2, PUM1, SFPQ, DDX6, GSK3B, JARID2, MAP1B, NFIB, MKI67, CBX5, EPRS1, KAT6A, IRS2, AFF4, PRRC2B,
JUN, ARID1B, KIF1B, PUM2, KLF6, ATXN2, BRD4, WASF2, ATF7IP, PRKCSH, MBNL1, EGR1, TPR, CTDSP2, MYH9, HOOK2, PPP1R12A, LRIG1, POLR1G, HOOK1, DDR2, PKN1, NCOR1, ATXN2L, MATR3,
BCLAF1, BCL9L, SP1, KMT2E, SMARCA4, ATP2A2, DDX17, NFIX, PLEC, GTF2I, MYCBP2, MACF1, LARP1, FLNB, TAOK1, HNRNPC, PCBP2, HNRNPD, AKT3, ELK4, FOXK1, CHD9, HCFC1, MECP2, SMARCC2,
FOSL2, FOXP1, PRRC2A, BMPR2, PHIP, DYNC1H1, DHX9, CHD2, SH3PXD2A, DDIT4, HNRNPA2B1, NF1, MED13, ZFP36L1, SLC2A1, EP400, EEF2, PABPC1, BTG2, SMARCC1, GATAD2A, TBL1XR1, KDM6B, NAV1, ZMIZ1,
ZNF148, ANKRD17, SON, STRN, SMARCA2, PTEN, TOP1, SERBP1, SIN3A, CELSR1, THRAP3, ACTB, TXNIP, PDS5A, HSP90AB1, KAT6B, WAC, RTN4, ARID2, MAPK1, CCND2, CPEB4, MGAM, KHSRP, ZMYND8,
CANX, HNRNPH1, WDR26, ANKRD11, PHF12, HNRNPUL2, CDK6, AURKB, HSP90AA1, PIK3R1, ARHGEF12, NLRP6, RANBP2, KLF7, POU2F1, UBN2, EIF4EBP2, ZC3H4, HDAC4, FASN, BBX, MED13L, CUX1, ATP2B4, DST,
PHF3, SMG1, TCF7L2, TRIP12, HNRNPA3, PDCD4, PIGU, STAT3, ZFP36L2, MAP3K1, ADAR, ETV6, FOXN3, VCL, ACIN1, NCOA2, PARP1, BCL9, NPM1, CLTC, KMT2B, YLPM1, TRIM28, CNOT1, LNPEP,
BRD2, SRSF1, RBM39, DHX15, MRTFA, PHC3, UBR4, ENAH, BAZ1B, ARHGEF2, GNB1, AKAP13, DDX5, FOS, ENO1, TMPO, GPATCH8, RREB1, MEF2C, CDKN1A, CHD3, LMNA, SETD5, CD44, MDM4,
HOOK3, JMJD1C, MRPS7, ATXN1, NUMA1, ILF3, EEF1A1, NUCLEOLIN, MLF2, AGO1, DDX3X, TUBB2A, HIPK3, KMT2D, KLF12, FUBP1, CLASP1, ARID4B, EIF4G1, DIDO1, FRYL, MTDH, RBM15, TCF12, STAG2,
TOP2B, SLC38A2, SLC38A1, CELF2, MELTF, EIF4G2, TNKS, DCAF7, CHD8, AFF1, RICTOR, ABL2, EIF4G3, RBBP4, STMN1, HSPB1, MBD1, JMY, SF3B1, MARCKSL1, PGAP3, EIF1, FUS, LMNB1
